Organism: Drosophila melanogaster
Source: FlyEnrichr library GO Molecular Function 2018
Set type: genes annotated to a Gene Ontology molecular function

Genes (118):
Adar, AspRS, aub, barc, BicC, bru1, bru2, bru3, bys, Capr, caz, CG10909, CG11263, CG12259, CG12288, CG12375, CG12493, CG14230, CG14414, CG15014, CG15432, CG17768, CG17807, CG2931, CG3198,
CG32706, CG32708, CG33172, CG3808, CG3927, CG40813, CG6015, CG6179, CG7246, CG7488, CG7564, CG8043, CG8441, CG9004, CG9344, CG9346, CG9667, Cpsf160, Cpsf6, cyp33, DCP1, Dcr-1, Dcr-2, eIF3a, eIF3b,
eIF4B, elav, Fib, Gtp-bp, Helz, heph, hfp, l(1)G0020, lark, loqs, LS2, me31B, mIF2, mIF3, mle, mod, mof, mRpL11, mRpL13, msi, NAT1, noi, Non3, nonA, nop5,
nsr, orb, osk, P32, pasha, Pcf11, PCID2, piwi, Polr2D, Polr2G, Pop4, Prp3, Prp8, Psi, pum, Pur-alpha, Pym, qkr54B, Rae1, RanGAP, Rbp1-like, Rnp4F, Rpp30, RpS5a, RpS5b,
Rsf1, rump, Saf-B, SLIRP1, SLIRP2, snRNP-U1-70K, Son, Srp19, su(f), swa, swm, Sxl, Syp, tho2, tra2, U2af38, Ude, vas

Gene set: drosha
